GO term: caveola assembly
Species: Homo sapiens
Database: Gene Ontology annotations
Description: The aggregation, arrangement and bonding together of a set of components to form a caveola. A caveola is a plasma membrane raft that forms a small pit, depression, or invagination that communicates with the outside of a cell and extends inward, indenting the cytoplasm and the cell membrane.
Identifier: GO:0070836
Synonyms: caveola formation
Parent terms: is a plasma membrane raft assembly
Aspect: biological process
Evidence codes: IBA biological aspect of ancestor; IDA direct assay; IEA electronic annotation; IGI genetic interaction; IMP mutant phenotype; ISS sequence or structural similarity

Genes annotated directly (7):
- CAV3 (caveolin 3): acts upstream of or within, IDA PMID:18936328 | involved in, IEA; IBA
- FLOT1 (flotillin 1): involved in, IMP (occurs in endothelial cell; happens during toll-like receptor 3 signaling pathway; has input IRF3) PMID:25204797
- ILK (integrin linked kinase): involved in, IEA
- CAV1 (caveolin 1): involved in, IMP PMID:12633858; IGI with UniProtKB:P49817 (occurs in lung endothelial cell) PMID:25006397; IEA; ISS (occurs in basolateral plasma membrane); 2 more
- CAV2 (caveolin 2): involved in, IMP PMID:12633858; IDA (occurs in basolateral plasma membrane) PMID:12743374; IEA; IBA
- IQGAP1 (IQ motif containing GTPase activating protein 1): involved in, IEA
- PACSIN2 (protein kinase C and casein kinase substrate in neurons 2): involved in, IMP PMID:21610094; IEA

Shown not to apply (1):
- EMP2 (epithelial membrane protein 2): involved in, ISS
